# FixK2-2 iModulon

Organism: Bradyrhizobium diazoefficiens USDA 110
Source: iModulonDB, dataset modulome
Method: independent component analysis of an RNA expression compendium
Expression variance explained: 11.55%

Member genes:
- blr7089
- bsl7085
- blr7040
- bll3835
- blr7039
- bll7981
- blr7038
- blr7037
- bsr5776
- bsr7036
- blr7088
- bll7982
- bll2388
- bll7083
- bll7086
- blr5775
- bll1766
- bsr7087
- bll2007
- bll2758
- blr2611
- blr4113
- bll3115
- blr1311
- bsr5316
- bsr6520
- blr4659
- blr5317
- bsr6521
- blr4638
- blr7873
- blr4660
- blr2659
- bll4634
- bll6063
- bsr5273
- blr4116
- bll7987
- blr1883
- blr7874
- blr1289
- blr3478
- blr2766
- blr2769
- bll6075
- blr1216
- bll4639
- bsl5002
- bll6073
- blr0497
- bsl2070
- bsr4636
- bll2471
- bll5315
- bll4412
- blr2988
- bsl4647
- blr4637
- bll4818
- blr4658
- bll2647
- blr2762
- blr2764
- blr6070
- bll7553
- blr4174
- bsl7372
- bll6065
- blr2767
- blr4657
- blr6062
- bll6068
- bll6524
- bll4645
- blr7053
- blr2671
- blr3464
- blr8042
- bll3481
- bll4618
- blr4635
- blr3815
- bsl3175
- blr2768
- blr4641
- blr7780
- bll2330
- blr1578
- blr7228
- blr4655
- blr7961
- blr6123
- bll2757
- bll6540
- bll7551
- bll6673
- bll6064
- blr4112
- bll2518
- bll2590
- bsr4175
- bll7988
- bsl0808
- bsr4956
- bsr2822
- blr5150
- bll2517
- blr3477
- blr4240
- blr4115
- bsr4957
- bll4785
- bll4656
- bll3998
- blr4646
- bsl4650
- bll7787
- bll3117
- bll6893
- blr4654
- bll4644
- bll2662
- blr4955
- bll0818
- bsr2765
- bll3384
- blr2987
- blr7345
- bll6525
- blr7054
- blr2761
- bll5081
- bll4640
- blr2763
- bll2661
- blr3456
- bll7991
- bll5080
- bsl7992
- blr4241
- bll3116
- bll3462
- bsr6066
- bll6061
- blr4652
- blr4653
- bll3476
- bll7993
- bll4643
- bll5655
- bll7696
- blr7084
- blr6541
- blr4111
- bsl4625
- blr2852
- blr6128
- blr2071
- blr7872
- blr6074
- blr4114
- bll6069
- bll0330
- blr6067
- bll4651
- blr1508
- bll4819
- bll3460
- blr7666
- bll7990
- bsr4668
- blr2975
- blr2976
- blr8292

Regulator: FixK2
Function: Oxidative adaptation
Category: Stress
Overlap with the known regulon: precision 31%, recall 54%
